Organism: Canis lupus familiaris
Source: Gene Ontology annotations
Aspect: biological process
Evidence codes: IEA electronic annotation

Genes annotated directly (3):
- ITGAV (integrin subunit alpha V): involved in, IEA
- SRC (SRC proto-oncogene, non-receptor tyrosine kinase): involved in, IEA
- WNT5A (Wnt family member 5A): involved in, IEA

Further genes annotated to more specific terms (47):
- A0A8I3NGQ0
- A0A8I3PJH7
- ABRA (actin binding Rho activating protein)
- APOA1 (apolipoprotein A1)
- ARHGEF15 (Rho guanine nucleotide exchange factor 15)
- ARHGEF3 (Rho guanine nucleotide exchange factor 3)
- ARHGEF5 (Rho guanine nucleotide exchange factor 5)
- CCR7 (C-C motif chemokine receptor 7)
- CRKL (CRK like proto-oncogene, adaptor protein)
- DAG1 (dystroglycan 1)
- EPO (erythropoietin)
- F2R (coagulation factor II thrombin receptor)
- F2RL1 (F2R like trypsin receptor 1)
- F2RL2 (coagulation factor II thrombin receptor like 2)
- F2RL3 (F2R like thrombin or trypsin receptor 3)
- FERMT2 (FERM domain containing kindlin 2)
- FGF10 (fibroblast growth factor 10)
- GPR17 (G protein-coupled receptor 17)
- GPR174 (G protein-coupled receptor 174)
- GPR18 (G protein-coupled receptor 18)
- GPR20 (G protein-coupled receptor 20)
- GPR35 (G protein-coupled receptor 35)
- GPR4 (G protein-coupled receptor 4)
- GPR55 (G protein-coupled receptor 55)
- ITSN2 (intersectin 2)
- LAMA1 (laminin subunit alpha 1)
- LOC119865171 (lysophosphatidic acid receptor 6)
- LOC119867035 (intersectin-1-like)
- LOC488436 (serine/threonine-protein kinase 19-like)
- LPAR4 (lysophosphatidic acid receptor 4)
- LPAR6 (lysophosphatidic acid receptor 6)
- LRP4 (LDL receptor related protein 4)
- MCF2L (MCF.2 cell line derived transforming sequence like)
- MUSK (muscle associated receptor tyrosine kinase)
- NET1 (neuroepithelial cell transforming 1)
- NGF (nerve growth factor)
- NOTCH1 (notch receptor 1)
- NOTCH2 (notch receptor 2)
- NTRK1 (neurotrophic receptor tyrosine kinase 1)
- P2RY10 (P2Y receptor family member 10)
- P2RY8 (P2Y receptor family member 8)
- PIK3CB (phosphatidylinositol-4,5-bisphosphate 3-kinase catalytic subunit beta)
- PIK3CG (phosphatidylinositol-4,5-bisphosphate 3-kinase catalytic subunit gamma)
- PLXNB1 (plexin B1)
- RASGRP1 (RAS guanyl releasing protein 1)
- RTN4R (reticulon 4 receptor)
- SHOC2 (SHOC2 leucine rich repeat scaffold protein)

GO term: positive regulation of small GTPase mediated signal transduction
Any process that activates or increases the frequency, rate or extent of small GTPase mediated signal transduction.
Identifier: GO:0051057
Synonyms: positive regulation of small GTPase-mediated signal transduction; up regulation of small GTPase mediated signal transduction; up-regulation of small GTPase mediated signal transduction; upregulation of small GTPase mediated signal transduction
Parent terms: is a regulation of small GTPase mediated signal transduction; is a positive regulation of intracellular signal transduction
Regulates: positively regulates small GTPase-mediated signal transduction
Child terms with annotated genes: positive regulation of Rac protein signal transduction (10); positive regulation of Rho protein signal transduction (29); positive regulation of Ras protein signal transduction (9)
